response to hydrogen peroxide
Canis lupus familiaris, Gene Ontology annotations

Any process that results in a change in state or activity of a cell or an organism (in terms of movement, secretion, enzyme production, gene expression, etc.) as a result of a hydrogen peroxide (H2O2) stimulus.

Identifier: GO:0042542
Parent terms: is a response to reactive oxygen species
Child terms with annotated genes: detoxification of hydrogen peroxide (1); cellular response to hydrogen peroxide (25)
Aspect: biological process
Evidence codes: IBA biological aspect of ancestor; IEA electronic annotation

Genes annotated directly (3):
- CAT (catalase): involved in, IBA; IEA
- GPX1 (glutathione peroxidase 1): involved in, IBA; IEA
- PRKAA1 (protein kinase AMP-activated catalytic subunit alpha 1): involved in, IEA

Further genes annotated to more specific terms (24):
- ABL1 (ABL proto-oncogene 1, non-receptor tyrosine kinase)
- ANKZF1 (ankyrin repeat and zinc finger peptidyl tRNA hydrolase 1)
- AQP1 (aquaporin 1)
- ECT2 (epithelial cell transforming 2)
- EDN1 (endothelin 1)
- FABP1 (fatty acid binding protein 1)
- HDAC6 (histone deacetylase 6)
- IL6 (interleukin 6)
- MAP3K5 (mitogen-activated protein kinase kinase kinase 5)
- MAPK13 (mitogen-activated protein kinase 13)
- MAPK7 (mitogen-activated protein kinase 7)
- NET1 (neuroepithelial cell transforming 1)
- NFE2L2 (NFE2 like bZIP transcription factor 2)
- OSER1 (oxidative stress responsive serine rich 1)
- PPEF2 (protein phosphatase with EF-hand domain 2)
- PPIF (peptidylprolyl isomerase F)
- PRKCD (protein kinase C delta)
- RELA (RELA proto-oncogene, NF-kB subunit)
- RHOB (ras homolog family member B)
- RPS3 (ribosomal protein S3)
- SETX (senataxin)
- TRPA1 (transient receptor potential cation channel subfamily A member 1)
- TRPM2 (transient receptor potential cation channel subfamily M member 2)
- ZNF580 (zinc finger protein 580)
